Organism: Homo sapiens
Source: ChEA3 tissue library, ovary
Content: genes co-expressed with the factor in samples of this tissue

Co-expressed genes (300):
METTL2B, KLHL33, DNAAF1, RP11-307A17.2, TOGARAM2, NIBAN3, TLCD2, MYT1L, GDPGP1, MYLK3, CABP4, ZBTB8A, GNRHR2, CEACAMP2, ALG14, FBXO40, FGD5P1, TCF23, HMGB3P19, CLN3, C4orf36, ZBTB25, ZNF26, EYA3, SLFN12L,
GABPB2, WDPCP, SLC24A1, RP11-124L9.2, TMEM45A, NCMAP, RP11-353H3.1, NOPCHAP1, ASZ1, CCDC122, RP11-692C23.1, RPS6KA5, PSMB7P1, RP3-525L6.2, HELB, MTRFR, PGBD4, NPAP1P3, RP11-294C11.10, AC009299.4, EMCN, ZNF221, RP4-535B20.2, MTCYBP23, RP11-166J5.1,
LCN15, OPHN1, SLC35E3, RP11-266L9.1, HNRNPA1P24, AF121897.4, FOXL2NB, CDK4P1, BLOC1S1, LARP1BP1, OR6C69P, CH507-254M2.5, OR7G1, HMGB3P24, MIA, GPR22, MOCS1P1, CA1, RP11-648L3.1, KATNBL1P2, OR4C14P, ASTN2, TMEM182, AMZ2P2, TBC1D8B,
GTSF1L, SPCS2P3, RP5-1119A7.11, HMGB1P16, ASB3, MT1HL1, AP4S1, MTND5P10, PIPSL, NPFFR1, GAPDHP27, DPPA4, CRIPTOP6, CD207, MARK3P1, BTBD18, FAM221A, HSPD1P15, NADSYN1, OR5F1, ATXN3, RP11-403I13.9, ALG1L14P, H2AB1, ZNF506,
OR52B5P, DNAI4, AC073464.6, MTATP6P20, CACNA1A, SINHCAFP1, CYP4F25P, ZNF445, PNPO, ZNF302, KCNK6, KPNA5, TMEM212, RP11-291L19.1, HNRNPA1P54, RPAP2, PRSS3P5, RP11-454H13.1, FAM162B, PDZD7, BLOC1S6, CYB5R5, CDKL5, KRT9, CEP43,
MPV17L, RP11-440G2.2, NPM1P14, ZNF585B, AC073063.10, RP11-142L4.3, TMC1, MROH7, TRIM72, CCDC121, CTBP2P4, RP5-994D16.12, SPMIP8, SCGB3A2, AC130464.1, CCDC90B, KLRD1, ORAI2, L3MBTL1, HYAL4, RP11-567G24.1, WHAMMP3, NDUFV3, MORC4, C3orf70,
OR7A17, SLC4A1APP2, ZNF827, AC144838.2, SAG, FBXO48, OR5BN1P, HINFP, ELOCP33, FAT2, PCDHA4, SLC28A2, MTND6P14, CA5A, RAB33B, ODF2L, REXO1L1P, MTND2P15, MTND4P18, HOXB13, ORC4, RP11-864N7.1, UBE3D, GLB1L3, BCAS4,
MIPOL1, ZSCAN5A, RP11-44M6.3, RILPL2, P2RY8, FAM166AP5, RAD51AP1P1, MOGAT3, AKR1B1P2, RNF125, SSTR2, RP11-738O11.9, MTCYBP31, RP11-432M8.15, TMEM17, RP11-59E19.3, RP11-157E21.2, VDAC1P10, ELL2P2, OR5W1P, FRK, RPS19P3, AOC1, MTND1P31, FAM166AP2,
CYCSP53, TMEM239, CLN5, MARK2P10, RPGRIP1L, AC073465.2, LRRC57, KIAA1328, CCDC125, C10orf143, NKAP, ADAM32, POU2AF1, LRMDA, ZNF66, FAM241A, SLC20A1P1, ADAMTSL3, RP11-747I9.1, THAP6, TMEM192, ZNF556, CFAP53P1, ADAMTS4, HLA-DQA1,
ZNF785, KB-288A10.17, L2HGDH, CYP3A5, ROBO2P1, EPB41L4A, MAB21L3, PTPRZ1, AREL1, SLC51B, LRRC69, NANOG, LRIG2, MTO1, PCSK7, KB-1980E6.2, RP11-189G24.2, CYSLTR1, SHOX, AC073065.3, CIAO2A, CTD-2022H16.1, C11orf42, CTA-369K23.1, ZNF154,
RP11-814E24.1, RP11-286N22.8, RP11-111M22.2, PRELID3A, RP11-435I3.1, CRBN, ACTR3BP2, VTI1A, NEGR1, BTN3A2, FGF13, RP11-1299A16.1, SLC17A4, PNPT1P2, RP3-399J4.4, IGHVII-30-43, PCDHGA9, ZNF674, RP11-335L23.2, ATAD3C, AC105443.2, RP3-514P16.1, DNAL1, C12orf60, NUPR1,
MPLKIP, HLA-V, RP11-173M1.3, CTD-2272G21.1, OR5AP1P, ZNF382, AC092933.4, RASEF, ZNF519, CTD-3051L14.13, RASGRP3, AC092601.1, SPATA6L, NCALD, RPS6P20, MTND5P4, OR8L1P, MYH7B, ZC3H11D, B3GALT5, PEX26, RPL29P25, RP11-451G4.2, TRIM22, OR51A5P

Transcription factor: ZNF383 (zinc finger protein 383)
